Transcription factor: HMGA1 (high mobility group AT-hook 1)
Species: Homo sapiens
Database: ChEA3 tissue library, endocrine glands
Content: genes co-expressed with the factor in samples of this tissue

Co-expressed genes (300):
KRT79, MICAL2, CDCP1, HMGA1P1, INHBA, POPDC3, TOX2, PADI1, PATE1, E2F7, PATE3, RUNX2, RP11-1E11.2, ACTBL2, UGT1A9, RAI14, NF1P2, MYOCD, AJAP1, APCDD1L, IL1B, GTF2IP8, ODAD2, TWF1, IGHV1OR15-6,
PHLDA1, CNBD1, ADAMTS6, FGF7P1, USP24P1, GRPR, OR2J2, ANKRD20A7P, AC009133.23, OR2H4P, GMNC, UGT1A10, NETO1, TRAM2, BNIP3P4, PMPCAP1, CNOT6LP1, UGT1A3, HTR2C, LA16C-60H5.7, SPATA31C2, SPANXA1, SPANXA2, SPOCK1, RP11-756P10.7,
PANX3, TMEM132A, DRD3, ARSI, RP1-290F12.3, RP11-456J20.1, SH3TC2, SNX18P5, THSD4, AC005336.4, MAP1B, WNT5A, SLC6A15, PPP4R3C, COL12A1, DNAJB3P, CDH13, PRKG2, RP11-566K19.11, PDCD1LG2, RP11-100E13.3, RP11-566K19.8, LYPD6, SNX18P4, UGT1A5,
SYNJ2, FLYWCH1P1, UGT1A2P, CYP4F11, RXFP2, SNX18P9, CR848007.5, CD274, SIRPD, PRSS3, EVC, SPOCD1, RP11-345K9.3, IL33, RGMB, GTF2IP3, FAR2P1, PHF2P2, LOXL2, IL1A, RP11-344E13.1, RPS3AP24, CDA, LHFPL2, NCKAP5,
RTTN, FGF2, WSCD1, WFDC10B, RP11-195B21.3, TCP11X1, XPOT, COL7A1, IPO7, RP11-32B5.2, TGM2, XAGE1A, UGT1A13P, RP11-25J3.2, OR51B4, RP11-553L6.3, ZNF217, GAPDHP33, CXCL6, AC134915.1, BNC1, OR8B8, RP11-460N11.2, SMAD3, ADGRL4,
BASP1, ITCH, HOXB9, SIRPG, BCL9L, OR51I1, GOT2P1, CTB-60B18.22, SLC17A9, IL24, RP11-275A14.1, THBD, RP1-21O18.3, CTSLP8, XAGE1B, HAO1, SIRPB1, RP11-460B17.1, RP11-278J20.2, UGT1A8, OR8C1P, PLEKHA7, SLCO4A1, ZPLD1, MRPL45P1,
MTCO1P7, RCC1, NXF2B, RGS21, CTAG2, MKX, ZNF840P, MMP13, RPLP0, ELK3, VENTXP3, RP11-1E11.1, SLC4A7, NFYAP1, AGRN, SLC5A4, RP11-350E12.6, ANKRD20A1, SLC16A7, LVRN, CXADRP3, UNC5D, ANKRD33, DVL1, RARS1,
MTND4P27, SPANXD, CTD-2010I16.1, OR2N1P, RP11-252I13.1, GPRIN1, TRIO, SMOC1, OR2P1P, PPP4R4, SPANXC, HNRNPA1P71, FSCN1, ANKRD20A8P, STX1A, CTD-2375G15.1, PTPN1, NBEAP1, SOCS6, RPL17P11, RP11-810K23.10, OR51B2, CATSPER1, GABRR1, ARL4C,
WNT7B, GFPT2, RPL18AP3, PSG6, UBASH3B, ZP4, EIF2A, RP11-399F4.1, HTN3, MGLL, RP5-836E8.1, NAA11, WDFY1, FOXL1, ANKRD20A9P, RP11-496I2.5, NF1P6, GDNF, ARAP3, AC008522.1, MYEOV, TIMP2, RP11-35D5.4, KCNMA1, POTEI,
SP1, ADAMTS5, BCAR3, PDPN, ARB2BP, PTPN14, AL109923.1, DKK3, AL589743.1, SACS, CNIH3, CENPIP1, RASSF8, PKM, AC008069.2, AC104389.31, RP11-59K5.1, KLHL17, RP4-633H17.2, MKI67P1, SLC16A3, HM13, POTEF, LAYN, CD44,
SERPINB7, RP11-551G24.2, OR51B5, RP11-170N16.2, RP11-467L19.11, RP11-336F14.1, EGFR, GLIPR1, NXF2, OR52D1, CSN1S1, RESF1, CSNK2A1, SPATA31E2P, DNMT3B, CCT4, DGKH, NOC2L, SNX19P2, FKBP10, MAGEB2, SLC1A5, PDE10A, PTGES3P5, IL13RA2,
RIN1, PSG7, ANKRD30BP1, LHX1, ARSJ, SPANXB1, CXCL8, OR4K7P, PLCG1, OR12D2, BEND4, ZFP69B, RP11-85D18.1, RP11-56B16.2, PPP1R18, EIF1AXP2, GAPDH, PTPRU, CGB7, EDIL3, RP11-168J18.6, TANC2, GULP1, ASXL1, NRIP1
